Fanconi anemia complementation group C
Mus musculus, Alliance of Genome Resources disease annotations

A Fanconi anemia that has material basis in homozygous or compound heterozygous mutation in the FANCC gene on chromosome 9q22.

Identifier: DOID:0111087
Synonyms: FA3; FAC; FACC; FANCC; FANCONI ANEMIA, GROUP C; FANCONI PANCYTOPENIA, TYPE 3
Parent terms: is a autosomal recessive disease; is a Fanconi anemia
Evidence codes: IEA electronic annotation; TAS traceable author statement

Associated genes (1):
- Fancc (Fanconi anemia, complementation group C): implicated, TAS (Fancc<tm1Mab>) PMID:8630504; TAS (Fancc<tm1Mgo>) PMID:8704201 | implicated via orthology, IEA based on FANCC (Hsa)
